SLC18A1 (Homo sapiens): relations recorded in curated interaction databases

SLC18A1 interacts with ADCK1 (IntAct/BioGRID) [PMID 28514442]; ADIPOR1 (IntAct/BioGRID) [PMID 28514442]; AGPAT3 (BioGRID) [PMID 33961781]; AGTRAP (IntAct/BioGRID) [PMID 32296183]; ALDH3B2 (BioGRID) [PMID 26186194]; ALG8 (IntAct/BioGRID) [PMID 28514442]; ANKRD13C (IntAct/BioGRID) [PMID 28514442, 33961781]; ANKRD46 (IntAct/BioGRID) [PMID 32296183]; APOB (BioGRID) [PMID 26186194]; APOL2 (IntAct/BioGRID) [PMID 32296183]; ARF5 (IntAct/BioGRID) [PMID 28514442, 33961781]; BCL2L11 (IntAct/BioGRID) [PMID 28514442, 33961781]; BDH1 (IntAct/BioGRID) [PMID 28514442]; BRICD5 (IntAct/BioGRID) [PMID 32296183]; C17orf75 (IntAct/BioGRID) [PMID 28514442]; C2CD2L (IntAct/BioGRID) [PMID 32296183]; CCL4 (IntAct/BioGRID) [PMID 32296183]; CCL4L1 (IntAct/BioGRID) [PMID 32296183]; CCL4L2 (IntAct/BioGRID) [PMID 32296183]; CNIH1 (IntAct/BioGRID) [PMID 32296183]; COL4A5 (IntAct/BioGRID) [PMID 32296183]; CTSA (BioGRID) [PMID 32296183]; CXCL16 (BioGRID) [PMID 32296183]; CYB561D2 (IntAct/BioGRID) [PMID 32296183]; DPH6 (IntAct/BioGRID) [PMID 28514442, 33961781].
SLC18A1 interacts with ECPAS (IntAct/BioGRID) [PMID 28514442, 33961781]; EMC10 (BioGRID) [PMID 26186194]; EMC2 (BioGRID) [PMID 26186194]; EMC3 (IntAct/BioGRID) [PMID 28514442]; EMC4 (IntAct/BioGRID) [PMID 28514442, 33961781]; EMC7 (IntAct/BioGRID) [PMID 26186194, 28514442, 33961781]; EMC8 (IntAct/BioGRID) [PMID 26186194, 28514442, 33961781]; ETNK1 (IntAct/BioGRID) [PMID 28514442]; EVI5L (IntAct/BioGRID) [PMID 28514442, 33961781]; FADS1 (IntAct/BioGRID) [PMID 28514442, 33961781]; FAM3C (IntAct/BioGRID) [PMID 32296183]; FAM8A1 (IntAct/BioGRID) [PMID 28514442, 33961781]; FAM91A1 (BioGRID) [PMID 33961781]; FCER1G (BioGRID) [PMID 32296183]; FXYD3 (IntAct/BioGRID) [PMID 32296183]; GIMAP1 (IntAct/BioGRID) [PMID 32296183]; GJB2 (IntAct/BioGRID) [PMID 32296183]; GJC1 (IntAct/BioGRID) [PMID 28514442, 33961781]; GPR151 (IntAct/BioGRID) [PMID 32296183]; HACD2 (IntAct/BioGRID) [PMID 28514442]; HLA-C (BioGRID) [PMID 33961781]; HSD17B7 (IntAct/BioGRID) [PMID 28514442]; LAT (IntAct/BioGRID) [PMID 32296183]; LIMK2 (IntAct/BioGRID) [PMID 28514442, 33961781]; MALL (IntAct/BioGRID) [PMID 32296183].
SLC18A1 interacts with MBOAT7 (IntAct/BioGRID) [PMID 28514442, 33961781]; MFSD6 (IntAct/BioGRID) [PMID 32296183]; MGAM (IntAct/BioGRID) [PMID 32296183]; MICU1 (BioGRID) [PMID 26186194]; MIP (IntAct/BioGRID) [PMID 32296183]; MS4A1 (IntAct/BioGRID) [PMID 32296183]; MS4A13 (IntAct/BioGRID) [PMID 32296183]; MTX3 (BioGRID) [PMID 26186194]; NDUFA3 (BioGRID) [PMID 26186194]; NDUFC2 (BioGRID) [PMID 33961781]; NEK4 (IntAct/BioGRID) [PMID 28514442, 33961781]; NEU1 (IntAct/BioGRID) [PMID 32296183]; NOMO1 (BioGRID) [PMID 33961781]; NR2F2 (IntAct/BioGRID) [PMID 28514442, 33961781]; NRM (IntAct/BioGRID) [PMID 32296183]; OCLN (BioGRID) [PMID 26186194]; OLFM4 (IntAct/BioGRID) [PMID 32296183]; ORMDL1 (IntAct/BioGRID) [PMID 32296183]; OTULIN (IntAct/BioGRID) [PMID 28514442, 33961781]; PDK1 (BioGRID) [PMID 28514442, 33961781]; PDXDC1 (IntAct/BioGRID) [PMID 28514442]; PEX16 (IntAct/BioGRID) [PMID 32296183]; PLP1 (IntAct/BioGRID) [PMID 32296183]; PLP2 (IntAct/BioGRID) [PMID 32296183]; PMP22 (IntAct/BioGRID) [PMID 32296183].
SLC18A1 interacts with PNLIPRP1 (IntAct/BioGRID) [PMID 32296183]; PRXL2A (IntAct/BioGRID) [PMID 28514442, 33961781]; PTPMT1 (IntAct/BioGRID) [PMID 28514442, 33961781]; PTRH2 (IntAct/BioGRID) [PMID 28514442, 33961781]; PXMP2 (IntAct/BioGRID) [PMID 26186194, 28514442, 33961781]; RAB38 (BioGRID) [PMID 33961781]; RHBDD3 (IntAct/BioGRID) [PMID 28514442, 33961781]; RPRM (IntAct/BioGRID) [PMID 32296183]; RSPRY1 (IntAct/BioGRID) [PMID 28514442]; RTEL1 (IntAct/BioGRID) [PMID 28514442]; SDC2 (BioGRID) [PMID 26186194]; SERAC1 (IntAct/BioGRID) [PMID 28514442]; SFXN5 (IntAct/BioGRID) [PMID 26186194, 28514442, 33961781]; SLC12A9 (IntAct/BioGRID) [PMID 28514442, 33961781]; SLC29A1 (IntAct/BioGRID) [PMID 28514442, 33961781]; SLC30A2 (IntAct/BioGRID) [PMID 32296183]; SLC30A8 (IntAct/BioGRID) [PMID 32296183]; SLC35B4 (IntAct/BioGRID) [PMID 32296183]; SLC35G1 (IntAct/BioGRID) [PMID 32296183]; SLC38A7 (IntAct/BioGRID) [PMID 32296183]; SLC39A2 (IntAct/BioGRID) [PMID 32296183]; SLC7A3 (IntAct/BioGRID) [PMID 28514442]; SMCO4 (IntAct/BioGRID) [PMID 32296183]; SMIM1 (IntAct/BioGRID) [PMID 32296183]; SPPL3 (IntAct/BioGRID) [PMID 28514442, 33961781].
SLC18A1 interacts with SQLE (IntAct/BioGRID) [PMID 28514442]; STX2 (IntAct/BioGRID) [PMID 32296183]; STX8 (IntAct/BioGRID) [PMID 32296183]; TFRC (IntAct/BioGRID) [PMID 32296183]; TMEM120B (IntAct/BioGRID) [PMID 32296183]; TMEM128 (IntAct/BioGRID) [PMID 32296183]; TMEM14A (IntAct/BioGRID) [PMID 32296183]; TMEM14B (IntAct/BioGRID) [PMID 32296183]; TMEM203 (IntAct/BioGRID) [PMID 32296183]; TMEM205 (BioGRID) [PMID 26186194]; TMEM218 (IntAct/BioGRID) [PMID 32296183]; TMEM239 (IntAct/BioGRID) [PMID 32296183]; TMEM42 (IntAct/BioGRID) [PMID 32296183]; TMEM60 (IntAct/BioGRID) [PMID 32296183]; TMEM65 (IntAct/BioGRID) [PMID 32296183]; TMEM86A (IntAct/BioGRID) [PMID 32296183]; TTK (IntAct/BioGRID) [PMID 28514442, 33961781]; TUBA4A (IntAct/BioGRID) [PMID 28514442]; TYW1B (IntAct/BioGRID) [PMID 28514442]; UBXN8 (BioGRID) [PMID 33961781]; VAMP5 (IntAct/BioGRID) [PMID 32296183]; YIPF4 (IntAct/BioGRID) [PMID 32296183]; YIPF6 (IntAct/BioGRID) [PMID 32296183]; ZMPSTE24 (IntAct/BioGRID) [PMID 28514442, 33961781].